Organism: Danio rerio
Source: Gene Ontology annotations
Aspect: biological process
Evidence codes: IBA biological aspect of ancestor; IEA electronic annotation

Genes annotated directly (2):
- slc45a4b (solute carrier family 45 member 4b): involved in, IEA
- prdm12b (PR domain containing 12b): involved in, IEA

Genes annotated directly: involved in, IBA (9):
pnoca, oprm1, scn12aa, scn4aa, arrb2a, npbwr2a, scn8ab, scn4ab, penka

Further genes annotated to more specific terms (1):
tmem120aa

GO term: sensory perception of pain
The series of events required for an organism to receive a painful stimulus, convert it to a molecular signal, and recognize and characterize the signal. A painful stimulus is any physical or chemical event that has the potential to cause tissue damage (actual or perceived) and activates the nociceptive system.
Identifier: GO:0019233
Parent terms: is a sensory perception
Child terms with annotated genes: detection of mechanical stimulus involved in sensory perception of pain (1)
